Disease: Alcohol Withdrawal Delirium
Species: Rattus norvegicus
Database: Rat Genome Database disease ontology annotations
Description: An acute organic mental disorder induced by cessation or reduction in chronic alcohol consumption. Clinical characteristics include CONFUSION; DELUSIONS; vivid HALLUCINATIONS; TREMOR; agitation; insomnia; and signs of autonomic hyperactivity (e.g., elevated blood pressure and heart rate, dilated pupils, and diaphoresis). This condition may occasionally be fatal. It was formerly called delirium tremens. (From Adams et al., Principles of Neurology, 6th ed, p1175)
Identifier: DOID:9001129
Synonyms: Alcohol Withdrawal Associated Autonomic Hyperactivity; Alcohol Withdrawal Hallucinosis; Alcohol Withdrawal Induced Delirium Tremens; Delirium Tremens
Parent terms: is a alcohol withdrawal syndrome; is a Alcohol-Induced Disorders, Nervous System
Evidence codes: ISO sequence orthology

Genes annotated directly (5):
- Cck (cholecystokinin): susceptibility, ISO PMID:10235270
- Cnr1 (cannabinoid receptor 1): ISO PMID:11841893
- Ngf (nerve growth factor): ISO PMID:17434673
- Ptgs2 (prostaglandin-endoperoxide synthase 2): ISO PMID:16318954
- Slc6a3 (solute carrier family 6 member 3): ISO from CTD PMID:27219321
